Organism: Homo sapiens
Source: MSigDB 2026.2.Hs, Human Phenotype Ontology

Members (9):
HLA-DPB1 HLA-DPA1 OAS2 CTLA4 TRAF3 PRTN3 PLD4 PTPN22 CTNNB1

Gene set: HP_ANTI_MYELOPEROXIDASE_ANTIBODY_POSITIVITY
Anti-myeloperoxidase antibody positivity. The presence of autoantibodies in the blood circulation that react against myeloperoxidase. [https://orcid.org/0000-0002-4095-8489, PMID:30767872]
Exact source: HP:0033559
